Secretory cell, Lung
Homo sapiens, ScType database

Tissue: Lung

Expressed markers (3):
- MUC5B (mucin 5B, oligomeric mucus/gel-forming)
- PIGR (polymeric immunoglobulin receptor)
- SCGB1A1 (secretoglobin family 1A member 1)
